Organism: Homo sapiens
Source: Harmonizome dataset COSMIC Cell Line Gene CNV Profiles
Set type: cell line
Association: gene-cell line associations by copy number variation of gene across cell lines
Measurement: copy number variation by microarray

High copy number (4):
- TAL2 (TAL bHLH transcription factor 2)
- FKTN (fukutin)
- TMEM38B (transmembrane protein 38B)
- FSD1L (fibronectin type III and SPRY domain containing 1 like)

Low copy number (5):
SCAF8, TIAM2, LIPM, UGT2B28, CYP2A6

Gene set: OVKATE
Human ovarian carcinoma cell line from serous papillary adenocarcinoma. (BRENDA Tissue and Enzyme Source Ontology, BTO_0003503)
